Full NF2-related schwannomatosis
Homo sapiens, Orphanet rare diseases and associated genes

A rare inherited cancer-predisposing syndrome disorder characterized by the development of multiple schwannomas, meningiomas and ependymoma. Schwannomas typically affect both vestibular nerves but also other cranial and peripheral nerves, leading to tinnitus, hearing loss and balance dysfunction. Intradermal schwannomas and ocular involvement (cataract, retinal hamartoma) are also typical.

Identifier: ORPHA:637
Parent terms: is a Rare syndromic genetic deafness; is a Syndromic genetic cataract; is a Neurofibromatosis/schwannomatosis; is a Syndromic cataract; is a Rare disorder potentially indicated for kidney transplant

Associated genes (1):
- NF2 (NF2, moesin-ezrin-radixin like (MERLIN) tumor suppressor): disease-causing germline mutation(s), PMID:20301380
